pyrimidine ribonucleoside biosynthetic process
Pseudomonas aeruginosa PAO1, Gene Ontology annotations

The chemical reactions and pathways resulting in the formation of any ribonucleoside, a nucleoside in which a pyrimidine base is linked to a ribose (beta-D-ribofuranose) molecule.

Identifier: GO:0046132
Synonyms: pyrimidine ribonucleoside anabolism; pyrimidine ribonucleoside biosynthesis; pyrimidine ribonucleoside formation; pyrimidine ribonucleoside synthesis
Parent terms: is a ribonucleoside biosynthetic process; is a pyrimidine ribonucleoside metabolic process; is a pyrimidine nucleoside biosynthetic process
Aspect: biological process
Evidence codes: IBA biological aspect of ancestor

Genes annotated directly (1):
- pyrE (orotate phosphoribosyltransferase): involved in, IBA
